GO term: regulation of ubiquitin-dependent protein catabolic process
Species: Xenopus tropicalis
Database: Gene Ontology annotations
Description: Any process that modulates the frequency, rate or extent of ubiquitin-dependent protein catabolic process.
Identifier: GO:2000058
Synonyms: regulation of protein ubiquitination during ubiquitin-dependent protein breakdown; regulation of protein ubiquitination during ubiquitin-dependent protein catabolism; regulation of protein ubiquitination during ubiquitin-dependent protein degradation; regulation of protein ubiquitinylation during ubiquitin-dependent protein catabolic process; regulation of protein ubiquitinylation during ubiquitin-dependent protein catabolism; regulation of protein ubiquitylation during ubiquitin-dependent protein catabolic process
Parent terms: is a regulation of protein catabolic process
Regulates: regulates ubiquitin-dependent protein catabolic process
Child terms with annotated genes: regulation of proteasomal ubiquitin-dependent protein catabolic process (24); negative regulation of ubiquitin-dependent protein catabolic process (7); positive regulation of ubiquitin-dependent protein catabolic process (20)
Aspect: biological process
Evidence codes: IBA biological aspect of ancestor

Genes annotated directly (1):
- nub1 (negative regulator of ubiquitin-like proteins 1): involved in, IBA

Further genes annotated to more specific terms (29):
- cdc20 (cell division cycle 20)
- prmt6 (protein arginine methyltransferase 6)
- n4bp1 (nedd4 binding protein 1)
- socs4 (suppressor of cytokine signaling 4)
- det1 (DET1, COP1 ubiquitin ligase partner)
- clu (clusterin)
- dda1 (DET1 and DDB1 associated 1)
- ccdc22 (coiled-coil domain containing 22)
- pabir2 (PABIR family member 2)
- commd1 (copper metabolism domain containing 1)
- csnk1e (casein kinase 1 epsilon)
- LOC116406464
- cdc20b (cell division cycle 20B)
- trib2 (tribbles pseudokinase 2)
- dtl (denticleless E3 ubiquitin protein ligase homolog)
- klhl40 (kelch like family member 40)
- axin2 (axin 2)
- rnf180 (ring finger protein 180)
- fzr1 (fizzy/cell division cycle 20 related 1)
- fbxw7 (F-box and WD repeat domain containing 7)
- fbxo22 (F-box protein 22)
- fhit (fragile histidine triad)
- trib1 (tribbles pseudokinase 1)
- wdr20 (WD repeat domain 20)
- styx (serine/threonine/tyrosine interacting protein)
- gsk3a (glycogen synthase kinase 3 alpha)
- desi1 (desumoylating isopeptidase 1)
- ubxn1 (UBX domain protein 1)
- gsk3b (glycogen synthase kinase 3 beta)
